Organism: Homo sapiens
Source: Harmonizome dataset DepMap CRISPR Gene Dependency
Set type: cell line
Association: gene-cell line associations by sensitivity of cell line to gene knockdown
Measurement: relative cell proliferation

Genes (309):
ADAMTS12, CHML, PRLR, AGXT2, DACT2, C1QTNF3, SLC45A2, KRTAP10-2, PF4V1, RXFP3, ALDH18A1, TNKS, TMCC3, FOS, MYRF, SQLE, KRT18, CAPSL, CRTC2, TPSD1, TOM1, KYAT1, TESPA1, MT4, OR10G7,
IFI27L1, EPCIP, LILRA5, LINGO4, RALA, VMO1, FBXL7, MOG, CTAGE1, ZSCAN10, ELOVL2, TLE6, HSD17B6, KLHL24, KLHL26, CRIP3, VAMP1, C1QL4, TCEAL9, SPTLC2, IL7R, ATP1A4, OR52K2, CDH1, PPARGC1B,
NIM1K, PEX16, CARD8, IFNA2, CCDC78, ZNF35, SSTR3, TTN, OR4S1, PDZD2, MTCL1, SLC39A5, NBEAL1, FKBP1B, ECT2L, HDGFL1, PDE6A, IQCE, RBM47, IQCF6, SLC22A1, MCRIP2, PAK6, IL12B, MCC,
FBN2, SERPINA11, ODAD1, TOMM20L, YAF2, LBX1, MMP14, TLL2, ZNF438, TCF23, NDNF, OR10H5, PARP9, OR10Z1, MARCHF1, MAFK, TGM5, NXPH1, TMEM250, POMGNT2, SLC35G3, PLA2G2A, ITGB7, KLK14, WDFY3,
CHLSN, MAN2A2, IQCF3, CDH6, IL13, ACSM2B, C1QL3, DBNDD1, RTN3, ABCC3, GAB2, IL17B, TXNDC2, FAM47E, APOC4, USH2A, MPP2, PARD3B, OR2AP1, SLIT2, TPST2, C5orf34, TTLL2, VRTN, IMPG1,
BEND2, CTNNA1, ABHD8, ARHGAP45, CEP295NL, ESYT2, WHR1, ALOX12, PCDHA1, IFNB1, ACTL6B, ARMCX4, PRKCZ, NICN1, KCTD5, FES, ATXN1, NNT, TMPPE, KLK7, FEZF2, WBP1L, KRT39, HOMER1, TOLLIP,
SYCE1L, CRYBB1, HTR1A, DCLK2, STRN, MLNR, S100A11, RTP2, USP11, POTEE, ISX, OR10H4, GALP, CCL20, CERKL, OR8K1, GPRC5A, TSPYL5, KIF1C, CAPN3, SLCO1C1, LYPD2, KLHL30, RASGRF2, PRR3,
JAZF1, SH3GLB2, MARCHF11, APBB2, RPH3AL, UMOD, NKAIN1, GML, KRTAP5-10, RFPL3, CAVIN3, RPS6KB2, CXCR1, GJA3, ZNF248, EGFR, OR1M1, FSHB, RIPPLY1, RADIL, MEX3C, DIPK1C, PLK5, KCNA1, PTPN9,
SKOR2, TPSG1, IQCF2, CAMP, MCCC1, TMEM54, ZNF195, UBASH3B, CNIH4, SEPTIN12, MKRN3, GJD4, SLC39A12, LILRA2, FAM178B, SEL1L2, MARK2, CSDC2, ARSF, CXCR3, LRP4, SLC11A2, SIAE, LOXHD1, ASRGL1,
KREMEN2, CTAGE9, LIPE, RETREG3, INHA, CCDC157, PP2D1, KCNK4, ROBO3, ZNF354C, KRT73, ACE2, APMAP, CLEC12A, SYT17, SLC22A25, FLG, NRXN2, CERT1, S1PR2, LARP4, NALF2, OR8H3, DVL3, RANBP17,
CCN2, LIMA1, OR2M5, PMAIP1, MYL6, EGFLAM, GIMAP2, SYNPO2, AP1G1, SPTBN5, MAGIX, SIRPB1, DIDO1, DEFB124, ZNF419, COL4A5, KCND1, KDM2B, TLX1, DBNDD2, TMEM268, ALPP, SMR3A, ZNF775, ADAMTS17,
RNF14, TENT4A, ZNF414, INHBC, FAM174B, PPEF1, ZNF559, ANOS1, KLHL36, MYL6B, TIMD4, ERO1B, ODF2, NTRK3, FBLN5, FLRT3, PIK3R2, D2HGDH, NHLH2, TMEM125, SLC25A48, RDH8, FAM25A, SP140L, EVA1C,
ANKRD24, LMBRD2, ACTN4, PIK3R3, ANTKMT, NPR3, CYFIP1, VAX1, CACNA1D

Gene set: COV644
cell line derived from ovary (Cancer Cell Line Encyclopedia)
Link: https://depmap.org/portal/cell_line/ACH-000608
